branched-chain amino acid catabolic process
Homo sapiens, Harmonizome dataset GO Biological Process Annotations 2023

The chemical reactions and pathways resulting in the breakdown of amino acids containing a branched carbon skeleton, comprising isoleucine, leucine and valine. (Gene Ontology, GO_0009083)

Link: http://amigo.geneontology.org/amigo/term/GO_0009083
Set type: biological process
Association: gene-biological process associations from curated gene annotations
Measurement: association by literature curation

Genes (18):
ACADSB, ACAT1, ALDH6A1, BCKDHA, BCKDHB, BCKDK, DBT, DLD, ECHS1, HIBADH, HIBCH, HMGCL, HMGCLL1, HSD17B10, IVD, MCCC1, MCCC2, SLC25A44
